response to hydrogen peroxide
Homo sapiens, Harmonizome dataset GO Biological Process Annotations 2015

Any process that results in a change in state or activity of a cell or an organism (in terms of movement, secretion, enzyme production, gene expression, etc.) as a result of a hydrogen peroxide (H2O2) stimulus. (Gene Ontology, GO_0042542)

Link: http://amigo.geneontology.org/amigo/term/GO:0042542
Set type: biological process

Genes (85):
ADA, ADAM9, ANXA1, APEX1, APTX, AQP1, AREG, ARG1, AXL, BAD, BAK1, BCL2, BNIP3, CDK1, COL1A1, CRYAB, CYP11A1, CYP1B1, DUSP1, ECT2, ETS1, EZH2, FABP1, FKBP1B, FOSL1,
FXN, GLRX2, GNAO1, GPX1, HBB, HDAC6, HMOX1, HP, IL18BP, IL6, JUN, KDM6B, KLF2, KLF4, KPNA4, LCK, LCN2, LIG1, MAP3K5, MAPK7, MAPK8, MB, MDM2, NET1, NFE2L2,
NR4A3, OLR1, OSER1, PARK7, PAX2, PCGF2, PDCD10, PDGFRB, PLEKHA1, PPIF, PPP2CB, PRDX3, PRKAA1, PTK2B, RELA, RHOB, SDC1, SETX, SIRT1, SOD1, SOD2, SPHK1, SRC, STAR, STAT1,
STAT6, STK24, STK25, STK26, TNFAIP3, TRPA1, TRPC6, TXNIP, ZNF277, ZNF580
